# linc1565

Organism: Mus musculus
Source: miEAA, NPInter mature

microRNAs (17):
- mmu-miR-136-5p
- mmu-miR-142a-3p
- mmu-miR-153-3p
- mmu-miR-25-3p
- mmu-miR-28a-5p
- mmu-miR-32-5p
- mmu-miR-363-3p
- mmu-miR-367-3p
- mmu-miR-379-5p
- mmu-miR-411-3p
- mmu-miR-448-3p
- mmu-miR-542-3p
- mmu-miR-708-5p
- mmu-miR-758-3p
- mmu-miR-876-5p
- mmu-miR-92a-3p
- mmu-miR-92b-3p
